GO term: lactosylceramide 4-alpha-galactosyltransferase activity
Species: Gallus gallus
Database: Gene Ontology annotations
Description: Catalysis of the reaction: beta-D-galactosyl-(1,4)-D-glucosylceramide + UDP-galactose = alpha-D-galactosyl-(1,4)-beta-D-galactosyl-(1,4)-D-glucosylceramide + UDP.
Identifier: GO:0050512
Synonyms: lactosylceramide 4-a-galactosyltransferase activity
Parent terms: is a UDP-galactosyltransferase activity
Aspect: molecular function
Evidence codes: IEA electronic annotation

Genes annotated directly (1):
- A4GALT (alpha 1,4-galactosyltransferase): enables, IEA
